# intellectual developmental disorder, autosomal recessive 60

Organism: Homo sapiens
Source: GenCC gene-disease validity submissions

Genes (1):
- TAF13 (TATA-box binding protein associated factor 13): limited (autosomal recessive, Ambry Genetics); limited (unknown, Labcorp Genetics (formerly Invitae)) PMID:28257693; moderate (autosomal recessive, PanelApp Australia) PMID:28257693; strong (autosomal recessive, G2P) PMID:28257693

Identifier: MONDO:0044313
